Set: ophthalmoparesis
Species: Homo sapiens
Database: Harmonizome dataset HPO Gene-Disease Associations
Description: Ophthalmoplegia is a paralysis or weakness of one or more of the muscles that control eye movement. (Human Phenotype Ontology, HP_0000597)
Link: http://compbio.charite.de/hpoweb/showterm?id=HP:0000597
Set type: phenotype
Association: gene-phenotype associations by mapping disease genes to disease phenotypes
Measurement: association by data aggregation

Genes (172):
SPEG, AFG3L2, NEK2, STUB1, SDHA, RYR1, CHRND, KLHL7, RDH12, RGR, TSPYL1, MT-TL1, PRPF4, MT-TE, MT-TF, MT-ND1, COX10, MTM1, DHDDS, SUCLA2, RHO, TCIRG1, CDHR1, KRT5, POLG2,
NDUFA10, CNGB1, MT-TS2, PROM1, ATXN3, ATP1A3, MT-TK, WFS1, KRT14, DNA2, SLC7A14, MT-ATP8, PDE6G, HARS2, PDE6A, CRX, MT-ND5, PIEZO2, BIN1, NDUFA2, SEMA4A, TULP1, NDUFS4, APTX, IDH3B,
MAMLD1, PDE6B, TUBB3, KIZ, MAK, ZC4H2, ATXN2, TTC8, UGT1A1, NRL, SCN4A, SURF1, RPE65, RAPSN, MTRFR, PRPF31, HSD17B4, NR2E3, MAPT, ATXN1, SLC19A3, DNM2, NDUFA9, MT-ND4, NDUFS8,
NDUFAF2, EARS2, ACADS, TRPV4, FAM161A, SLC52A3, NDUFS3, NDUFA12, POLG, PRPS1, TWNK, LARS2, MT-TS1, PLEC, ATXN7, TUB, EYS, NDUFAF6, NDUFS7, COLQ, TPM3, SLC25A4, CFAP418, USH2A, SNRNP200,
PRPH2, RLBP1, PTPN22, MT-CO2, MT-CO1, CERKL, BCS1L, CISD2, FSCN2, COX15, SELENON, HRAS, MERTK, RBP3, IMPG2, CLRN1, GBA1, SALL4, MT-TW, ARL6, ROM1, ABCA4, SLC9A6, IMPDH1, BEST1,
ZNF513, CLPP, PRPF6, ADA2, KIF21A, GUCA1B, MT-CO3, ARL2BP, LRAT, GFPT1, PHOX2A, TOPORS, RRM2B, CRB1, CHRNA1, MT-TQ, KRAS, MGME1, RP2, VARS2, PRCD, RP1, ACTA1, CHAT, SPATA7,
PCARE, MUSK, PABPN1, PRPF3, OFD1, OPA1, RPGR, FA2H, TYMP, PRPF8, CA4, CHRNE, ROBO3, CNGA1, RP9, CHN1, SAG, FOXRED1, CHRNB1, MT-TH, MT-ND6, DOK7
